Transcription factor: THAP8 (THAP domain containing 8)
Species: Homo sapiens
Database: ChEA3 tissue library, all tissues
Content: genes co-expressed with the factor in samples of this tissue

Co-expressed genes (300):
SLC2A4, ROR1, RP11-292B8.2, SIX2, FAM133A, LCMT2, VRK3, HSPA4, RP1-96H9.5, KCTD16, ZBTB46, PCDHB10, MAGED4B, RP3-407E4.3, AC023283.1, GTF2IP13, RP1-161N10.1, RP11-305B6.1, DDAH2, SUGP1, CTD-2218G20.1, RP11-768G7.1, MRRFP1, JPT1, MIIP,
MTND6P21, NDN, AC004985.12, MCRIP1, ATP5MKP1, PNMA8A, KRTAP5-10, RPS15AP38, RP11-325O24.5, SNRPD1, CTSLP2, CCDC74A, DPYSL4, PLEKHA3, TMEM121, GMFB, ARMCX7P, NICOL1, RP11-736N17.11, NPM1P40, AL590762.6, CEP41, TTC3, TCAF1, TPSG1,
PRAF2, SRY, NOG, TCEAL2, COL5A3, STAG2, RP11-67P15.1, TUBB2A, NELFE, MSRB2, AC018755.16, RP11-126D17.1, USP11, RP11-820K3.2, ATAT1, WASF1, PCYOX1, DOC2GP, MORN4, FIMP1, UPF3B, CNIH2, HNRNPA1P40, TPGS2, SMARCB1,
ZC3H18, MPP2, NACAD, CRMP1, TTPAL, BEND5, DMRT1, RTL8C, UBE2E3, ZAR1, NARF, PSG2, ERCC2, ACTR1A, NDUFB11, SEMA6C, SULT1A3, NDUFS4, LINGO2, SLC25A22, BSCL2, KLC1, ACD, GARIN5A, C1orf159,
RBAK-RBAKDN, RPL7AP60, MTHFSD, PSPHP1, ZCRB1, GDAP1L1, MDK, RP3-486D24.1, R3HCC1, HSFX2, DPYSL5, NXN, PCDHB2, RP4-569D19.5, ZFHX2, ANTKMT, MECR, LRRC73, SMIM45, PPP1R9A, NCKAP5, BLCAP, MAGED2, EMX2, YAE1,
MRPL43, RP11-157L10.1, ZNF48, MACROH2A2, CHST8, PRPSAP2, SELENOH, CBX1P1, HCFC1R1, TSLIG1, IQCC, RP11-715I4.1, TUBA1A, H3P6, MLLT11, RP11-536C10.3, RNF5, RBM10, FUZ, SVBP, UROS, RP4-706A16.3, PAFAH1B3, DCTN2, VKORC1,
MAP1LC3A, CELF5, HSDL1, FEZ1, RP11-398J16.1, UCHL1, COG7, TBCB, NUDT11, MAP1B, TIMM8BP2, KLHDC8B, ACTG1, ITSN1, MRPL34, AC016712.2, EFNA3, LMOD3, RPL13AP, ABHD14A, CYTH2, TSPYL4, PLPPR5, TERF2IP, COPS9,
ATG4D, MEIS3, HDGFP1, SHARPIN, CHLSN, CCDC106, FXYD6, COA8, RP11-188C12.2, CNRIP1, SCRN2, CCS, RPGRIP1L, INA, RPSA2, AC118758.1, DCAF4L2, STK33P1, BCRP3, MAGED1, RNF212B, MYO16, RHBDD3, VPS28, COQ5,
RTL8A, ATXN10, CTD-3141N22.1, RP11-283C24.2, STK16, BNIP3P1, COPZ1, CTNNA2, SDSL, NIPSNAP1, GJD2, SYT5, GADD45GIP1, TMEM8B, PCBP4, RP11-383G10.3, EMC6, DTD1, FAM13C, MTRES1, HSPBP1, SLC39A13, RP11-281O15.7, TUBB2B, SMARCD3,
RPL13, CCDC112, LYRM1, PSME3IP1, DPF1, RANBP6, P3H3, CBX1, TIMM17B, MYL6B, ZNF512, ZNF580, AP2S1, SPATA2L, TUBB3, UNCX, RPL17P25, SPSB3, NR2F6, SMC1B, CTD-2651B20.4, RGPD1, CDK20, RAB28P5, RP11-463O9.1,
BEX4, ACHE, ABCD4, YWHAQ, REEP2, WSB1, ZNF160, RP11-120B7.1, HTATSF1P1, CTD-3066C23.1, USE1, RP11-83J16.3, GABARAP, SINHCAFP3, RPL38P3, MANBAL, RP11-20O24.4, AC004381.6, FAM219B, DCTN3, GSTA4, ISYNA1, BEX2, EEF1GP4, TTC3P1,
PIN1, SPEN, ZFHX4, AP4M1, AURKAIP1, ST6GALNAC5, ZNF821, SNAPIN, SLC25A14, PI4KAP2, PPDPF, PTCHD3, KRT17P8, ASB8, WIPF3, GET4, ZNHIT1, NREP, NOL7, RP11-434D12.1, RP11-563H6.1, ATP6V1F, SEPTIN14P2, MIF, ENPP7P7
